Transcription factor: HB40 (AT4G36740) (part 6 of 6)
Species: Arabidopsis thaliana
Database: AGRIS AtRegNet

DAP-seq targets, PMID 27203113, continued:
HB31, HB32, HB33, HB34, HB4, HB5, HB51, HB52, HB53, HB6, HBT, HCA2, HCC2, HCF106, HCF136, HCF152, HCF153, HCF208, HCF243, HCF244, HCS2, HD2C, HDA08, HDA15, HDA6,
HDA7, HDG1, HDG10, HDG11, HDG3, HDG8, HDG9, HDK, HDT4, HEB2, HEC1, HEC3, HEMA1, HEMA2, HEMA3, hemb2, HEMD, HEMG2, HEN2, HERK1, HERK2, HEXO3, HFR1, HGL1, HHP2,
HHP3, HHP4, HIK, HINT 2, HINT3, HINT4, HIPL2, HIPP20, HIPP21, HIPP22, HIPP25, HIR1, HIRA, HIS1-3, HISN6B, HIT1, HK1, HK2, HK5, HKL1, HKL3, HKT1, HL, HLL, HLS1,
HMA2, HMA3, HMA4, HMA5, HMG, HMG1, HMGA, HMGB1, HMGB3, HMT-1, HO2, HO4, HOL1, HOL2, Hop1, HOS3-1, HOT5, HP6, HPL1, HPT1, HR3, HR4, HRD, HRS1, HS1,
HSD2, HSF A4A, HSF4, HSFA3, HSFA6A, HSFA6B, HSFA7A, HSFB3, HSFB4, HSFC1, HSI2, HSL1, HSL2, HSP17.4, Hsp70-2, HSP81-2, Hsp81.4, Hsp89.1, HSP90.1, HSP91, HSPRO2, HST, HT1, HTA11, HTA12,
HTA13, HTA2, HTA6, HTB9, HTH, HUA1, HUB2, HVA22C, HVA22E, HVA22F, HVA22G, HVA22H, HVA22J, HWI1, HWS, HXK1, HXK2, HXK3, HY5, HYD1, HYH, HYR1, IAA1, IAA11, IAA12,
IAA14, IAA15, IAA18, IAA19, IAA28, IAA29, IAA33, IAA6, IAA7, IAA9, IAGLU, IAMT1, IAR3, IBH1, IBM1, IBR1, IBR5, IBS1, ICE1, ICK3, ICK5, ICK6, ICL, ICME-LIKE1, ICME-LIKE2,
ICR1, ICS2, IDD11, IDD12, IDD14, IDD16, IDD4, IDD5, IDD7, IDL1, IDL2, IDL3, IDL4, IDL5, IGMT1, IGMT2, IGMT4, IGMT5, IIL1, ILA, ILL3, ILL6, ILR1, ILR2, ILR3,
IMD1, IMK2, IMPA-1, IMPA-4, IMPA-5, IMS2, IND, INO, INT2, INV-E, INVH, IOS1, IP5PII, IPK1, IPP1, IPT1, IPT2, IPT5, IPT7, IPT8, IPT9, IQD1, IQD11, IQD12, iqd15,
IQD16, IQD18, IQD19, iqd2, iqd21, IQD24, IQD25, IQD26, IQD27, IQD28, IQD29, IQD3, IQD31, iqd32, Iqd4, IQD5, iqd9, IRE1-1, IRE1A, IRT1, IRT2, IRX12, IRX14, IRX3, IRX9,
IRX9-L, ISA1, ISU2, ISU3, ITN1, IVD, J20, J3, J8, JAG, JAL22, JAL23, JAL31, JAL33, JAL34, JAX1, JAZ1, JAZ3, JAZ4, JAZ8, JLO, JMJ14, JMT, JOSL, JR1,
JRG21, KAC2, KAI2, KAK, KAN, KAN2, KAN3, KAPP, KAS III, KASI, KAT1, KAT3, KAT5, KCO2, KCO3, KCO6, KCR1, KCR2, KCS1, KCS10, KCS11, KCS12, KCS13, KCS16, KCS19,
KCS2, KCS20, KCS21, KCS3, KCS5, KCS6, KCS8, KCS9, KDR, KDTA, KEA1, KEA3, KEA4, KEA5, KEU, KICP-02, Kin3, KINESIN-12B, KING1, KIPK, KLCR2, KNAT1, KNAT2, KNAT3, KNAT4,
KNAT6, KNAT7, KNATM, KP1, KPHMT1, KRP2, KRP6, KT1, KT2, KT5, KTF1, KTI1, KUF1, KUOX1, KUP10, KUP11, KUP6, KUP7, KUP9, LAC1, LAC11, LAC12, LAC16, LAC17, LAC5,
LAC7, LAC8, LACS1, LACS2, LACS3, LACS6, LACS7, LACS9, LAF1, LAF3, LAG1, LAG13, LARP1c, LAS, LATE, LAX1, LAX2, LAX3, LAZ5, LBA1, LBD1, LBD11, LBD13, LBD14, LBD15,
LBD16, LBD18, LBD2, LBD20, LBD22, LBD23, LBD24, LBD25, LBD26, LBD27, LBD29, LBD32, LBD33, LBD35, LBD37, LBD38, LBD39, LBD40, LBD42, LBD7, LBD8, LBD9, LBO1, LCBK1, LCD,
LCD1, LCR, LCR10, LCR11, LCR12, LCR13, LCR14, LCR15, LCR16, LCR17, LCR19, LCR2, LCR20, LCR21, LCR22, LCR23, LCR24, LCR26, LCR27, LCR28, LCR29, LCR3, LCR30, LCR31, LCR32,
LCR35, LCR36, LCR37, LCR38, LCR39, LCR4, LCR40, LCR42, LCR45, LCR46, LCR47, LCR48, LCR49, LCR5, LCR50, LCR52, LCR57, LCR58, LCR6, LCR61, LCR62, LCR66, LCR68, LCR69, LCR7,
LCR72, LCR73, LCR75, LCR76, LCR80, LCR81, LCR83, LCV2, LDA, LDL1, LDL2, LDL3, LEA18, LEA3, LECRKA4.2, LEJ2, LEP, LEW3, LFR, LFY, LGT9, LHB1B2, LHCA2, LHCA4, LHCB2.3,
LHCB3, LHT1, LHT7, LHW, LIL3:1, LINC1, LINC2, LINC3, LINC4, LIP1, LIS, LLG1, LLG3, LNG1, LNG2, LOB, LOG1, LOG4, LOG6, LOG7, LOG8, LOG9, LOL1, LON2, LON3,
LON4, LOS1, LOS4, LOV1, LOX1, LOX2, LOX3, LOX4, LOX5, LOX6, LPA19, LPLAT2, LPP3, LPPepsilon1, LPR1, LPR2, LpxB, LpxK, LRB3, LRE, LRL1, LRL2, LRP1, LRR XI-23, LRX3,
LSH1, LSH10, LSH2, LSH3, LSH4, LSH5, LSH6, LSH7, LSH9, LSM1A, LSM2, LSM6A, LSM6B, LSU1, LSU2, LSU3, LSU4, LTA3, LTL1, LTP, LTP12, LTP2, LTP3, LTP4, LTP5,
LTP6, LTPG1, LTPG2, LUG, LUH, LUP1, LUP2, LUP5, LURE1.2, LURE1.5, LURP1, LYK3, LYK4, LysoPL2, M17, MAA3, MAB1, MAC3B, MAC5C, MAD1, MAD2, MAF1, MAF3, MAF5, MAKR1,
MAKR2, MAKR3, MAKR4, MAKR5, MAKR6, MAM1, MAMI, MAN1, MAN2, MAN5, MAN7, MAP18, MAP1B, MAP1C, MAP1D, MAP3KA, MAP65-1, MAP65-4, MAP65-7, MAP65-8, MAP70-1, MAP70-2, MAP70-5, MAPKKK14, MAPKKK15,
MAPKKK16, MAPKKK17, MAPKKK18, MAPKKK19, MAPKKK20, MAPKKK21, MAPKKK6, MAPR3, MAT3, MAX2, MBD02, MBD12, MBD6, MBD7, MBP1, MBP2, MC3, MC4, MC6, MCM4, MCM5, MCM9, MCT1, MCT2, MDAR1,
MDAR4, MDH, MDHAR, MDO1, MDP40, MED32, MED8, MED9, MEE11, MEE12, MEE14, MEE15, MEE21, MEE23, MEE27, MEE29, MEE3, MEE34, MEE39, MEE4, MEE44, MEE5, MEE55, MEE56, MEE59,
MEE62, MEE66, MEE9, MEF3, MEK1, MEKK3, MEMB11, MES1, MES10, MES11, MES13, MES17, MES18, MES9, MET1, Mfl1, MGD2, MGDC, MGH3, MGP, MGP1, MGP3, MGT2, MGT7, MHX,
MIF1, MIF2, MIF3, MIOX2, MIOX4, MIOX5, MIPS1, MIPS3, MIR156a, MIR156c, MIR156d, MIR156g, MIR157a, MIR157c, MIR157d, MIR158b, MIR159a, MIR160a, MIR160b, MIR160c, MIR161, MIR162b, MIR163, MIR164a, MIR164b,
MIR164c, MIR165a, MIR165b, MIR166a, MIR166b, MIR166d, MIR166e, MIR166f, MIR166g, MIR167a, MIR167b, MIR167c, MIR167d, MIR168a, MIR168b, MIR169a, MIR169b, MIR169c, MIR169d, MIR169i, MIR169n, MIR170, MIR171a, MIR171b, MIR171c,
MIR172a, MIR172b, MIR172c, MIR172d, MIR173, MIR2111a, MIR2111b, MIR319a, MIR319b, MIR390a, MIR391, MIR393a, MIR393b, MIR394a, MIR395c, MIR395d, MIR396a, MIR396b, MIR397a, MIR397b, MIR399a, MIR399b, MIR399f, MIR402, MIR404,
MIR405a, MIR405d, MIR406, MIR407, MIR414, MIR417, MIR418, MIR426, MIR771, MIR773a, MIR775, MIR776, MIR778, MIR823, MIR826a, MIR844, MIR850, MIR858a, MIR862, MIR863, MIR865, MIR866, MIR867, MIR869, MIRO1,
MIRO2, MIS12, MK, MKK5, MKK7, MKK9, MKP1, MKS1, ML1, ML2, ML3, ML4, ML5, MLH1, MLO1, MLO11, MLO12, MLO15, MLO2, MLO3, MLO4, MLO6, MLO8, MLO9, MLP-300B,
MLP165, MLP168, MLP28, MLP31, MLP328, MLP329, MLP34, MLP423, MLP43, mMDH2, MMH-1, MMT, MMZ2, MNP, MO1, MOB1-like, MOM, MOP10, MOR1, MORF4, MORF6, MOS1, MOS11, MOS14, MOS6,
MOT1, MP, MPB2C, MPC, MPI7, MPK1, MPK15, MPK16, MPK18, MPK19, MPK20, MPK3, MPK4, MPK5, MPK9, MPL1, MRH1, MRH6, MRN1, MRPL11, MRU1, MS2, mSFC1, MSH1, MSH2,
MSH3, MSH4, MSH5, MSH6, MSH7, MSI3, MSL10, MSL3, MSL5, MSL6, MSR2, MSRA5, MSRB2, MSRB5, MSRB6, MSRB7, MSRB8, MSRB9, MSS1, MT2A, MT2B, MT3, MTHFR2, mtLPD1, mtLPD2,
MTM1, MTN1, MTO1, MTPA1, MTR4, MUB1, MUB5, MUB6, MUG2, MUG7, MUM2, MUM4, MUR1, MUR4, MUS81, MVD1, MVP1, MYB0, MYB1, MYB100, MYB101, MYB102, MYB105, MYB107, MYB108,
MYB110, MYB111, MYB112, MYB113, MYB114, MYB115, MYB117, MYB118, MYB119, MYB12, MYB120, MYB121, MYB122, MYB13, MYB14, MYB15, MYB2, MYB20, MYB21, MYB22, MYB23, MYB24, MYB25, MYB26, MYB27,
MYB28, MYB29, MYB3, MYB30, MYB305, MYB31, MYB34, MYB36, MYB37, MYB3R-4, MYB4, MYB40, MYB42, MYB43, MYB45, MYB46, MYB47, MYB48, MYB49, MYB4R1, MYB5, MYB50, MYB51, MYB53, MYB54,
MYB55, MYB56, MYB57, MYB58, MYB59, MYB60, MYB61, MYB62, MYB63, MYB64, MYB65, MYB66, MYB67, MYB68, MYB69, MYB7, MYB70, MYB72, MYB73, MYB74, MYB76, MYB78, MYB79, MYB82, MYB83,
MYB84, MYB85, MYB86, MYB87, MYB89, MYB9, MYB90, MYB92, MYB93, MYB94, MYB95, MYB96, MYB99, MYBC1, MYBL2, MYBR1, MYC2, MYC3, MYC4, MYR1, NAC001, NAC003, NAC007, NAC011, NAC012,
NAC014, NAC015, NAC019, NAC023, NAC027, NAC028, NAC036, NAC038, NAC042, NAC045, NAC046, NAC047, NAC052, NAC053, NAC057, NAC058, NAC060, NAC061, NAC066, NAC069, NAC073, NAC074, NAC075, NAC076, NAC077,
NAC080, NAC083, NAC084, NAC086, NAC088, NAC090, NAC096, NAC097, NAC1, NAC100, NAC101, NAC103, NAC105, NAC2, NAC3, NAC6, NACA2, NAD-ME1, NAD-ME2, NADK1, NADK2, NADK3, NADP-ME2, NAGS1, NAI1,
NAI2, NAK, NAKR2, NAKR3, NAM, NAMT1, NANA, NAP, NAP12, NAP1;3, NAP5, NAP57, NAPRT2, NAS1, NAS2, NAS3, NAS4, NAT12, NAT8, NAXT1, NBP35, NCED2, NCED3, NCED4, NCED5,
NCED6, NCED9, NDA1, NDA2, NDB1, NDB3, NdhL, NdhO, NdhS, NdhU, NDL1, NDL2, NDP1, NDPK1, NDPK2, NDR1, NEDD1, NEF1, NEK2, NEK3, NEK6, Nek7, NERD, NET1A, NET1B,
NET1C, NET2B, NET3A, NET4B, NF-YA1, NF-YA2, NF-YA3, NF-YA4, NF-YA5, NF-YA6, NF-YA8, NF-YB11, NF-YB5, NF-YB8, NF-YC10, NF-YC11, NF-YC12, NF-YC3, NF-YC5, NF-YC6, NF-YC8, NFD3, NFD6, NFU1, NFU2,
NFU3, NFU5, NFXL2, NGA1, NGA2, NGA3, NHD1, NHL1, NHL12, NHL2, NHL3, NHL8, NHO1, NHX1, NHX2, NHX3, NHX5, NHX8, NIA1, NIA2, NiaP, NIC1, NIC3, NIG1, NIH,
NIK1, NIK2, NINJA, NIP1, NIP1;2, NIP2, NIP3;1, NIP4;1, NIP4;2, NIP5;1, NIP6;1, NIT1, NIT2, NIT3, NIT4, NLM1, NLP1, NLP7, NOF1, NOGC1, NOI, NOL, NOV, NOXY38, NP2,
nPAP, NPC1, NPC2, NPC3, NPC5, NPC6, NPG1, NPGR1, NPGR2, NPH3, NPH4, NPQ1, NPQ4, NPQ6, NPQ7, NPR1, NPR3, NPR4, NPSN11, NPY3, NQR, NRAMP2, NRAMP6, NRB4, NRP1,
NRP2, NRPA1, NRPA2, NRPB2, NRPB5, NRPB6B, NRPB8B, NRPC2, NRPD1A, NRPD1B, NRPE3B, NRPE7, NRS/ER, NRT1.1, NRT1.5, NRT1.6, NRT1.7, NRT1.8, NRT1:2, NRT2.2, NRT2.3, NRT2.4, NRT2.5, NRT2.6, NRT2:1,
NS1, NSH3, NSH4, NSH5, NSI, NSL1, NSP1, NSP3, NSP4, NST-K1, NST1, NTL, NTL8, NTL9, NTMC2T6.2, NTRA, NTT, NTT1, NUA, NUB, NUC, NUC-L1, NUC-L2, NUDT11, NUDT16,
NUDT17, NUDT18, NUDT4, NUDT8, NUDX1, NUDX13, NUDX15, NUDX25, NUDX27, OBP1, OBP2, OBP3, OBP4, OCT1, OCT2, OCT4, OCT5, OEP16-1, OEP37, OEP80, OFP1, OFP12, OFP13, OFP15, OFP18,
OFP4, OFP6, OFP7, OFP9, OLEO2, OLEO4, OLI2, OMT1, OMTF3, OPR2, OPS, OPT1, OPT3, OPT4, OPT5, OPT6, OPT7, OPT9, ORC3, ORC5, ORG4, ORP1A, ORP1B, ORP1D, ORP2A,
ORP2B, ORP4A, ORP4B, ORP4C, ORTHL, OSB1, OSB3, OSM34, OTP81, OTP82, OTS2, OVA4, OVA6, OXS2, OZF1, OZF2, P1R1, P1R3, p24delta5, P40, P4H13, P4H5, P5CS1, P5CS2, PAA1,
PAA2, PAB1, PAB5, PAB8, PABN1, PAD1, PAD3, PAE1, PAE2, PAI2, PAKRP1, PAL1, PAL2, PAL3, PAL4, PAN, PAO2, PAO4, PAO5, PAP1, PAP10, PAP11, PAP13, PAP14, PAP15,
PAP18, PAP19, PAP2, PAP20, PAP21, PAP24, PAP25, PAP29, PAP3, PAP5, PAP6, PAP7, PAP8, PAP9, PAPP2C, PAPS2, PAPS3, PAR2, PARP1, PARP2, PARVUS, PAT1, PBB1, PBE1, PBF1,
PBG1, PBP1, pBRP2, PBS2, PC-MYB1, PC1, PCAP1, PCFS4, PCK1, PCK2, PCL1, PCME, PCN, PCR1, PCR11, PCR2, PCS1, PD1, PDC3, PDE135, PDE149, PDE312, PDE318, PDE327, PDE331,
PDE334, PDF1, PDF1.2b, PDF1.3, PDF1.4, PDF1.5, PDF1A, PDF1B, PDF2, PDF2.5, PDIL1-1, PDIL1-2, PDIL1-3, PDIL1-5, PDIL1-6, PDIL5-3, PDK1, PDLP1, PDLP3, PDLP6, PDLP7, PDLP8, PDS3, PDV1, PDX1.1,
PE11, PECT1, PEL1, PELPK2, PEN1, PEN2, PEN3, PEP, PEP7, PEPKR2, PEPR1, PEPR2, PER1, PER4, PER64, PERK1, PERK10, PERK15, PERK2, PERK4, PES2, PETE1, PEX10, PEX11B, PEX22,
PEX4, PEX5, PFA-DSP1, PFA-DSP2, PFA-DSP3, PFA-DSP4, PFD1, PFD5, PFD6, PFI, PFK1, PFK6, PFK7, PFN2, PFS2, PFT1, PG1, PG2, PGAZAT, PGDH, PGK, PGL1, PGL2, PGL34, PGL4,
PGL5, PGLCT, PGN, PGP1, PGPS2, PGR5, PGR5-LIKE A, PGR7, PGRL1B, PGSIP1, PGSIP3, PGSIP4, PGSIP5, PGSIP7, PGSIP8, PH1, PHB, PHB3, PHB4, PHE1, PHF1, PHI-1, PHL1, PHO1, PHO2,
PHOS34, PHOT1, Phox3, Phox4, PHR1, PHS1, PHT1;2, PHT1;3, PHT1;4, PHT1;5, PHT1;6, PHT1;8, PHT1;9, PHT4;1, PHT4;2, PHT4;3, PHT4;5, PHV, PHYB, PI, PI4K GAMMA 7, PIA1, PID, PID2, PIF3,
PIF4, PIF7, PIL1, PIL2, PIL5, PIL6, PIN1, PIN1AT, PIN3, PIN4, PIN5, PIN6, PIN7, PIN8, PIP, PIP1;4, PIP1A, PIP1C, PIP2;4, PIP2;5, PIP2;8, PIP2A, PIP2B, PIP2E, PIP3,
PIP5K1, PIP5K2, PIP5K9, PIPK10, PIPK11, PIRL3, PIRL4, PIRL5, PIT1, PK1B, PK3, PKDM7D, PKL, PKp3, PKR2, PKS1, PKT3, PKT4, PLA-I{beta]2, PLA-I{gamma}1, PLA2-ALPHA, PLA2A, PLAT1, PLAT2, PLAT3,
PLC1, PLC2, PLC5, PLC8, PLC9, PLDALPHA1, PLDALPHA3, PLDDELTA, PLDGAMMA1, PLDGAMMA2, PLDP1, PLDP2, PLE, PLL1, PLL2, PLL4, PLP1, PLP4, PLP5, PLP6, PLP8, PLP9, PLPB, PLT1, PLT2,
PM-ANT, PMAT1, PMAT2, PMD1, PMD2, PME1, PME2, PME3, PME44, PME5, PME61, PMEI1, PMEPCRA, PMH1, PMH2, PMR5, PMSR2, PMT1, PMT2, PMT5, PMT6, PNG1, PnsB3, PnsB5, PnsL4,
POB1, POK1, POK2, POL, POLA3, POP2, POR C, PORA, PP2-A1, PP2-A11, PP2-A12, PP2-A13, PP2-A14, PP2-A15, PP2-A3, PP2-A4, PP2-A7, PP2-A8, PP2-B12, PP2-B14, PP2-B15, PP2-B5, PP2-B6, PP2A, PP2A-1,
PP2AA3, PP2C52, PP2CA, PP7, PPa1, PPa2, PPa3, PPC1, PPC2, PPC3, PPC4, PPCK1, PPCK2, PPDK, PPI1, PPI2, PPOX, PPR2, PPR40, PPT1, PPX2, PQL3, PR1, PR5K, PRA1.B2,
PRA1.G1, PRA1.G2, PRA7, PRB1, PRE1, PRE5, PREP2, PRF1, PRF3, PRF4, PRF5, PRH75, PRK1, PRK2A, PRK3, PRK5, PRL1, PRMT3, PRMT4A, PRMT6, PRMT7, PRN, PROPEP1, PROPEP2, PROPEP3,
PROPEP4, PROPEP6, PRORP1, PRORP2, PROT1, PROT2, ProT3, PRP1, PRP2, PRP3, PRP39-2, PRP4, PRP40A, PRP40B, PRP40C, PRPL35, PRR1, PRR2, PRR3, PRR5, PRS, PRSL1, PRT1, Prx37, PRXCA,
PRXCB, PRXR1, PS2, PSAE-1, PSAH-1, PSB27, PSB28, PSBQ-2, PSBQA, PSBR, PSBY, PSD, PSD1, PSF1, PSI-P, PSK1, PSK3, PSK4, PSK5, PSK6, PSKR2, PSRP2, PSRP3/1, PSRP6, PSS1,
PTAC12, PTAC13, PTAC16, PTAC7, PTEN1, PTF1, PTI1-4, PTL, PTM, PTR1, PTR2, PTR3, PTR4, PTR6, PUB15, PUB17, PUB18, PUB19, PUB22, PUB23, PUB25, PUB26, PUB29, PUB39, PUB4,
PUB43, PUB45, PUB8, PUB9, PUCHI, PUM1, PUM10, PUM11, PUM12, PUM13, PUM14, PUM15, PUM17, PUM23, PUM25, PUM3, PUM8, PUP1, PUP11, PUP14, PUP19, PUP2, PUP3, PUP4, PUP5,
PUT2, PUX2, PUX3, PUX4, PVA12, PWD, PXN, PXY, PYD1, PYD4, PYK10, PYL1, PYL10, PYL11, PYL12, PYL2, PYL3, PYL5, PYL6, PYR1, PYRB, QRT2, QRT3, QS, QSOX2,
QUA1, QUA3, QUL1, QUL2, QWRF2, QWRF4, QWRF6, QWRF8, RA-5, RAB1C, RAB7A, RABA1b, RABA1d, RABA1e, RABA1i, RABA2c, RABA2D, RABA3, RABA4C, RABA5a, RABA5d, RABA5E, RABA6a, RABA6b, RABB1a,
RABC2A, RABG1, RABG3c, RABG3d, RABH1a, RABH1d, RAC10, RAC2, RAD23D, RAD50, RAD51B, RAD51C, RAD52-1, RAD9, RALF1, RALF23, RALFL10, RALFL11, RALFL13, RALFL15, RALFL16, RALFL20, RALFL21, RALFL22, RALFL24,
RALFL26, RALFL27, RALFL28, RALFL29, RALFL30, RALFL31, RALFL33, RALFL34, RALFL4, RALFL5, RALFL6, RALFL7, RALFL8, RALFL9, RAN1, RAN3, RAN4, RAP2.1, RAP2.10, RAP2.2, RAP2.4, RAP2.6, Rap2.6L, RAP2.7, RAP2.9,
RAPTOR2, RAV1, RAV2, RAX2, RBE, RBL, RBL1, RBL10, RBL12, RBL13, RBL2, RBL3, RBL4, RBL5, RBL6, RBL7, RBOH F, RBOHB, RBOHD, RBP-DR1, RBP1, RBP31, RBP47B, RBP47C, RCA,
RCAR1, RCAR3, RCD1, RCE1, RCI2B, RD19, RD2, RD20, RD21A, RD21B, RD22, RD28, RDM4, RDR2, RDUF1, RE2, RECQ4A, RECQ4B, RECQL2, RecQl3, REF4, REF6, REM1, REN1, RER1B,
REV, REV1, RFC3, RFL1, RFNR1, RFNR2, RFO1, RFR1, RGA1, RGD3, RGE1, RGF1, RGF2, RGF3, RGF4, RGF7, RGF8, RGF9, RGL1, RGLG2, RGLG4, RGP1, RGP4, RGXT3, RH1,
RH39, RH8, RHA1, RHA1B, RHA2A, RHA2B, RHA3A, RHA3B, RHB1A, RHC2A, RHD1, RHD4, RHD6, RHON1, RHS12, RHS14, RHS16, RHS19, RHS8, RIC1, RIC10, RIC3, RIC4, RIC5, RID2,
RIK, RIN13, RIN3, RIN4, RING, RIP2, RIP3, RIP5, RIPK, RK2, RK3, RKD1, RKD2, RKD3, RKD4, RKL1, RL2, RL4, RL5, RL6, RLK, RLK1, RLK902, RLM3, RLP1,
RLP11, RLP14, RLP20, RLP21, RLP25, RLP28, RLP30, RLP34, RLP38, RLP42, RLP44, RLP45, RLP47, RLP49, RLP51, RLP55, RLP56, RLT2, RMA1, RMA2, RMI1, RNEE/G, RNR2A, RNS1, ROC2,
ROC5, ROC7, ROD1, ROF1, ROP2, ROP9, ROPGAP3, ROPGEF1, ROPGEF10, ROPGEF13, ROPGEF14, ROPGEF3, ROPGEF4, ROPGEF5, ROPGEF6, ROT3, ROT4, ROXY1, RP1, RPA1A, RPA70B, RPC14, RPF1, RPH1, RPK1,
RPL, RPL18, RPL18AA, RPL23AA, RPL24, RPN13, RPN1A, RPN5B, RPN8A, RPP4, RPP5, RPS10, RPS15AD, RPS18C, RPS19, RPS28, RPS5B, RPS6, RPT2, RPT2a, RPT2b, RPT5A, RR1, RR10, RR12,
RR13, RR16, RR19, RR2, RR21, RR22, RR23, RR24, RR3, RRA3, RRP41, RS2Z32, RS31, RS41, RSH1, RSH2, RSH3, RSL1, RSL2, RSL4, RSR4, RSW3, RSZ22a, RTE1, RTFL1,
RTFL12, RTFL13, RTFL14, RTFL15, RTFL16, RTFL17, RTFL18, RTFL2, RTFL21, RTFL3, RTFL4, RTFL5, RTFL6, RTFL7, RTFL8, RTFL9, RTH, RTNLB13, RTV1, RUG1, RUG2, RUL1, RUP1, RUP2, RUS6,
RUXF, RVE1, RVE2, RWA1, RWA3, RXF12, RXF26, RXW8, SAB, SAC3B, SAC3C, SAC51, SAC8, SAD2, SADHU1-2, SADHU1-3, SADHU3-1, SADHU4-1, Sadhu4-2, SADHU6-1, SAG101, SAG12, SAG13, SAG20, SAG21,
SAG29, SAH7, SAHH2, SAL1, SAM-2, SAMC1, SAP, SAP7, SAPX, SAR1, SAR2, SARD1, SARK, SAUR21, SAUR24, SAUR28, SAUR36, SAUR75, SAUR9, SAY1, SBE2.1, SBE2.2, SBH2, SBP3, SBT3.12,
SBT3.3, SBT3.5, SBT4.12, SBT4.13, SBT5.4, SC3, SCAMP3, SCAR4, SCE1, SCL14, SCL33, SCL8, SCN1, SCO3, scpl1, scpl10, SCPL11, SCPL12, SCPL13, scpl18, SCPL19, scpl2, scpl20, scpl22, scpl23,
scpl25, scpl28, scpl3, scpl31, SCPL32, scpl33, SCPL34, scpl35, scpl36, scpl38, scpl39, scpl4, scpl40, scpl44, SCPL45, scpl48, scpl50, SCPL51, scpl6, SCR, SCRL1, SCRL10, SCRL11, SCRL12, SCRL14,
SCRL16, SCRL17, SCRL18, SCRL19, SCRL20, SCRL21, SCRL23, SCRL25, SCRL26, SCRL27, SCRL4, SCRL7, SCRL8, SCRL9, SD2-5, SDC, SDD1, SDE3, SDG2, SDG20, SDG21, SDG25, SDG29, SDG38, SDG4,
SDG40, SDH4, SDH8, SDP1-LIKE, SDP6, SDR1, SDR2, SDR4, SDR5, SEC, SEC10, SEC14, SEC15B, SEC1B, SEC5B, SEC61 BETA, SEC8, SECE1, SEH, SEN1, SEP1, SEP3, SEP4, SERAT2;1, SERK1,
SERK2, SERK4, SERK5, SERPIN1, SESA3, SEU, SEX1, SFGH, SFH3, SFP1, SFP2, SFR2, SGB1, SGP1, SGP2, SGR5, SGR9, SGS3, SGT1A, SGT1B, SHA1, SHH1, SHH2, SHI, SHL1,
SHM1, SHM2, SHM6, SHN1, SHN2, SHN3, SHOT1, SHR, SHT, SHV2, SHV3, SHY2, SIAR1, SIB1, SIB2, SIC, SIM, SINAT2, SIP1, SIP1;2, SIP1A, SIP2;1, SIP3, SIP4, SIR,
SIS, SIZ1, SK 11, SK11, SK13, SK16, SK2, SK20, SK3, SK6, SKB1, SKdZeta, SKIP2, SKL2, SKOR, SKP1, SKP2B, sks10, sks12, sks13, sks14, sks15, sks16, sks18, SKS2,
sks3, sks4, sks5, SKS6, sks7, sks9, SKU5, SLAH1, SLAH3, SLD1, SLD5, SLK1, SLK2, SLOMO, SLP3, SLY1, SLY2, SMAP1, SMAP2, SMC3, SMG7, SMO1-1, SMT3, SMZ, SNAP30,
SNC1, SNF7.1, SNF7.2, SNL4, SNL5, SNOR108, SNOR111, SNRK2-8, SNRK2.10, SNRK2.2, SNRK2.3, SNRK2.5, SNRK2.7, SNRK2.9, SNX1, SNZ, SOB3, SOB5, SOFL2, SOG1, SOL1, SOM, SON1, SOS1, SOS2,
SOS3, SOS4, SOT7, SP1L1, SP1L2, SP1L3, SP1L4, SP1L5, SPA1, SPA2, SPA3, SPA4, SPCH, SPDS2, SPH1, SPHK1, SPIK, SPK1, SPL, SPL1, SPL12, SPL14, SPL15, SPL2, SPL3,
SPL4, SPL7, SPL9, SPO11-2, SPPA, SPPL4, SPPL5, SPR1, SPS1F, SPS2, SPS2F, SPT, SPT1, SPT16, SPX4, SPY, SQD2, SQE2, SQE3, SQE6, SQP1, SQP2, SQS2, SR1, SR34a,
SRC2, SRF2, SRF3, SRF5, SRF6, SRF7, SRF8, SRFR1, SRO5, SRP2, SRP3, SRS3, SRS7, SRT2, SS2, SSI2, SSL1, SSL2, SSP, SSP4, SSR16, ST2A, ST2B, ST4A, ST4C,
STH, STI, STIPL1, STK, STL2P, STM, STN7, STOMAGEN, STOP1, STP1, STP11, STP12, STP2, STP4, STP9, STR16, STR18, STRS1, STS, STT3A, STY17, STY46, STY8, STZ, SUB,
SUC1, SUC2, SUC5, SUC9, SUE4, SUFE2, SULTR1;1, SULTR1;2, SULTR1;3, SULTR2;1, SULTR3;1, SULTR3;2, SULTR3;4, SULTR3;5, SULTR4;1, SUMM2, SUMO1, SUMO3, SUMO5, SUN2, SUP, SUR1, SURF1, SUS3, SUS4,
SUS5, SUT4, SUVH1, SUVH4, SUVH6, SUVH7, SUVR4, SVB, SVL1, SVL2, SVL5, SVP, SVR1, SVR7, SWAP70, SWEET1, SWEET11, SWEET12, SWEET13, SWEET14, SWEET16, SWEET17, SWEET2, SWEET4, SWEET7,
SWEET8, SWEETIE, SWI3B, SWN, SYN2, SYN4, SYNC1, SYP112, SYP123, SYP125, SYP21, SYP52, SYP61, SYP71, SYP72, SYTA, SYTB, SYTD, SZF1, TAA1, TAAC, TAC1, TADA, TAF11, TAF12,
TAF14, TAF2, TAG1, TAO1, TAS1C, TAS2, TAS3, TAS3b, TAT3, TBL10, TBL13, TBL15, TBL16, TBL19, TBL2, TBL25, TBL26, TBL27, TBL28, TBL3, TBL33, TBL34, TBL35, TBL38, TBL39,
TBL41, TBL42, TBL43, TBL45, TBL6, TBL7, TBL9, TBP1, TBP2, TCH2, TCH3, TCL1, TCL2, TCP1, TCP10, TCP11, TCP12, TCP14, TCP15, TCP16, TCP17, TCP20, TCP24, TCP3, TCP4,
TCP5, TCX2, TDP1, TDR1, TDT, TEL1, TEM1, TES, TET13, TET14, TET3, TET4, TET5, TET6, TET8, TET9, TFIIS, TFL1, TFL2, TGA10, TGA3, TGA4, TGA7, TGA9, TGG1,
TGG2, TGG3, TH1, TH7, TH9, THA1, THA2, THAS1, THE1, THI2.2, THIC, THO1, THO7, THX, THY-2, TI1, TI2, Tic20-IV, Tic32-IVa, TIC55-II, TIFY7, TIFY8, TIL1, TIL2, TIM,
TIM10, TIM17-3, TIM44-2, TINY2, TIP, TIP1, TIP1;3, TIP2, TIP2;2, TIP3;1, TIP4;1, TIR1, TK1b, TKI1, TKL, TKPR2, TL29, TLL1, TLP1, TLP10, TLP11, TLP4, TLP6, TMKL1, TMO6,
TMT1, TMT2, tny, TO1, TO2, TOC120, TOC159, TOC64-III, TOC64-V, TOC75-IV, TOE2, TOE3, TOM1, TOM20-3, TOM22-V, TOM3, TOM40, TOM6, TON1A, TOP1BETA, TOPP1, TOPP3, TOPP6, TOPP8, TOPP9,
TOR, TOR1, TOZ, TPC1, TPD1, TPI, TPK1, TPK2, TPK4, TPL, TPP, TPPB, TPPC, TPPD, TPPE, TPPF, TPPG, TPPH, TPPI, TPPJ, TPR12, TPR15, TPR16, TPR2, TPR3,
TPR4, TPR7, TPS03, TPS04, TPS1, TPS10, TPS11, TPS12, TPS13, TPS14, TPS3, TPS4, TPS5, TPS7, TPS8, TPS9, TPX1, TPX2, TRB1, TRFL1, TRFL2, TRFL8, TRFL9, TRM10, TRM11,
TRM12, TRM15, TRM17, TRM18, TRM20, TRM21, TRM22, TRM23, TRM25, TRM26, TRM27, TRM28, TRM30, TRM33, TRM34, TRM4, TRM8, TRN1, TRO, TRP1, TRX2, TRX5, TRZ1, TSA1, TSBtype2,
TSC10A, TSC10B, TSD2, TSF, TSK, TSL, TSM1, TSO2, TT1, TT16, TT2, TT4, TT5, TT7, TT8, TTA1, TTG1, TTG2, TTL, TTL1, TTL2, TTL3, TTL4, TTN5, TTN7,
TTN8, TUA5, TUA6, TUB1, TUB2, TUB3, TUB5, TUB6, TUB8, TUB9, TUBG1, TUF, TXND9, TYRDC, U1-70K, U1.5, U1A, U2B'', U3B, U49.1, U6-29, UAP56a, UBC10, UBC11, UBC13,
UBC14, UBC17, UBC22, UBC23, UBC25, UBC26, UBC31, UBC37, UBC9, UBP12, UBP15, UBP17, UBP19, UBP23, UBP25, UBP3, UBP9, UBQ10, UBQ12, UBQ4, UBQ7, UBQ8, UCC1, UCC2, UCL1,
UCN, UCNL, UCP2, UCP5, UEV1D-4, UFD1, UGD1, UGD2, UGD3, UGE1, UGE5, UGLYAH, UGP1, UGP2, UGP3, UGT71C1, UGT71C2, UGT71C3, UGT71C5, UGT72E2, UGT72E3, UGT73B3, UGT73C1, UGT73C6, UGT73C7,
UGT74B1, UGT74D1, UGT74F2, UGT76D1, UGT76E1, UGT78D1, UGT78D2, UGT78D3, UGT84A1, UGT84A2, UGT84A4, UGT84B2, UGT85A2, UGT85A5, UGT87A2, UGT88A1, UGT89B1, UKL2, UKL3, UKL5, ULT2, UMAMIT10, UMAMIT11, UMAMIT12, UMAMIT13,
UMAMIT14, UMAMIT15, UMAMIT17, UMAMIT19, UMAMIT20, UMAMIT21, UMAMIT22, UMAMIT25, UMAMIT26, UMAMIT27, UMAMIT28, UMAMIT29, UMAMIT3, UMAMIT30, UMAMIT31, UMAMIT32, UMAMIT33, UMAMIT34, UMAMIT35, UMAMIT36, UMAMIT38, UMAMIT4, UMAMIT41, UMAMIT42, UMAMIT44,
UMAMIT45, UMAMIT46, UMAMIT47, UMAMIT6, UMAMIT8, UMAMIT9, UNE12, UNE14, UNE17, UNE18, UNE2, UNE5, UNE7, UNE9, UPB1, UPF3, UPI, UPL4, UPL7, UPM1, UPS1, UPS5, URH1, URO, USPL1,
UTR2, UTR3, UTR6, UVH3, UVI4-LIKE, UVR3, UVR8, UXS1, UXS3, UXS5, VAG2, VAMP721, VAMP725, VAP27-1, VAR3, VATG3, VCL1, VCR, VCS, VDAC1, VDAC2, VDAC3, VDAC5, VEL1, VEL2,
VEL3, VFB1, VFB2, VGDH2, VHA-A1, VHA-A2, VHA-A3, VIIIB, VIK, VIM1, VIM2, VIM3, VIM4, VIN3, VIP4, VIP5, VIT1, VLN1, VLN3, VLN4, VLN5, VND1, VND7, VOZ1, VPS11,
VPS24.1, VPS24.2, VPS26B, VPS35B, VPS41, VPS54, VPS60.1, VPS60.2, VPS9A, VRN5, VSP1, VSP2, VSR1, VSR2, VSR3, VSR5, VSR6, VSR7, VTC5, VTE5, VTI13, WAG1, WAG2, WAK2, WAK3,
WAK5, WAKL1, WAKL5, WAT1, WAVE2, WAVH1, WAVH2, WCRKC1, WDL1, WEB1, WES1, WIH1, WIN2, WIP3, WIP4, WIP5, WIT2, WLIM1, WLIM2a, WNK1, WNK2, WNK4, WNK6, WNK7, WNK9,
WOL, WOX1, WOX10, WOX11, WOX12, WOX13, WOX14, WOX2, WOX4, WOX5, WOX7, WPP2, WPP3, WR3, WRI1, WRI4, WRKY10, WRKY11, WRKY12, WRKY13, WRKY14, WRKY15, WRKY17, WRKY18, WRKY2,
WRKY20, WRKY21, WRKY23, WRKY24, WRKY27, WRKY28, WRKY29, WRKY3, WRKY30, WRKY31, WRKY35, WRKY36, WRKY38, WRKY39, WRKY40, WRKY41, WRKY42, WRKY46, WRKY47, WRKY49, WRKY50, WRKY51, WRKY53, WRKY54, WRKY55,
WRKY56, WRKY57, WRKY58, WRKY6, WRKY61, WRKY64, WRKY65, WRKY67, WRKY69, WRKY7, WRKY70, WRKY71, WRKY72, WRKY74, WRKY75, WRKY8, WRR4, WSD1, WSIP2, WUS, XBAT31, XBAT32, XCP2, XCT, XDH1,
XDH2, XERICO, XGD1, XI-I, XIA, XIB, XIC, XIF, XIG, XIH, XIK, XIP1, XLG1, XND1, XPB1, XPO1A, XRCC3, XRCC4, XRI1, XRN2, XSP1, XTH1, XTH10, XTH11, XTH12,
XTH14, XTH15, XTH16, XTH17, XTH18, XTH2, XTH20, XTH21, XTH24, XTH26, XTH29, XTH3, XTH30, XTH31, XTH32, XTH33, XTH4, XTH6, XTH7, XYL1, XYL4, XYLT, XYP2, Y14, YAB2,
YAB5, YAK1, YDA, YLMG1-2, YLS7, YLS9, YSL1, YSL2, YSL3, YSL4, YSL6, YSL8, YUC1, YUC10, YUC11, YUC2, YUC3, YUC4, YUC5, YUC6, YUC7, YUC8, YUC9, YY1, Z-ISO,
ZAR1, ZAT7, ZCF125, ZCF37, ZF1, ZF14, ZF3, ZFHD1, ZFN2, ZFP1, ZFP10, ZFP11, ZFP2, ZFP3, ZFP4, ZFP5, ZFP6, ZIFL1, ZIGA4, ZIM, ZIP1, ZIP10, ZIP11, ZIP12, ZIP2,
ZIP3, ZIP5, ZIP6, ZIP7, ZIP8, ZIP9, ZPR1, ZPR3, ZPR4, ZTL, ZW18, ZW2, ZW9
